# GO0016032 viral reproduction

Organism: Mus musculus
Source: miEAA, miRWalk GO mature

microRNAs (13):
- mmu-miR-149-5p
- mmu-miR-15a-5p
- mmu-miR-181a-5p
- mmu-miR-19b-3p
- mmu-miR-26a-5p
- mmu-miR-301b-3p
- mmu-miR-30e-5p
- mmu-miR-340-5p
- mmu-miR-362-5p
- mmu-miR-425-5p
- mmu-miR-541-5p
- mmu-miR-7b-5p
- mmu-miR-9-5p
